microRNA set: early endosome lumen (GO:0031905)
Species: Homo sapiens
Database: miEAA, GO Annotations indirect mature

microRNAs (242):
hsa-miR-759, hsa-miR-764, hsa-miR-193b-3p, hsa-miR-6131, hsa-miR-1265, hsa-miR-8085, hsa-miR-4657, hsa-miR-548ae-5p, hsa-miR-548ab, hsa-miR-545-3p, hsa-miR-383-3p, hsa-miR-339-5p, hsa-miR-3616-5p, hsa-miR-5586-3p, hsa-miR-30e-3p, hsa-miR-6858-5p, hsa-miR-6882-3p, hsa-miR-1285-5p, hsa-miR-3973, hsa-miR-1-3p, hsa-miR-548l, hsa-miR-4742-5p, hsa-miR-3609, hsa-miR-583, hsa-let-7b-5p,
hsa-miR-3689b-5p, hsa-miR-3529-5p, hsa-miR-548k, hsa-miR-5196-5p, hsa-miR-4275, hsa-miR-595, hsa-miR-6129, hsa-miR-1197, hsa-miR-128-3p, hsa-miR-18a-3p, hsa-miR-548b-5p, hsa-miR-4306, hsa-miR-3681-3p, hsa-miR-4720-3p, hsa-miR-361-5p, hsa-miR-195-3p, hsa-miR-548aj-5p, hsa-miR-1253, hsa-miR-548f-5p, hsa-miR-636, hsa-miR-4650-3p, hsa-miR-548ah-5p, hsa-miR-93-5p, hsa-miR-548j-5p, hsa-miR-502-3p,
hsa-miR-548w, hsa-miR-548h-5p, hsa-miR-1236-5p, hsa-miR-6127, hsa-miR-4654, hsa-miR-548d-5p, hsa-miR-3133, hsa-miR-539-3p, hsa-miR-4804-3p, hsa-miR-4756-3p, hsa-miR-548ad-5p, hsa-miR-6731-5p, hsa-miR-548c-5p, hsa-miR-153-5p, hsa-miR-122b-3p, hsa-miR-2116-3p, hsa-miR-148b-3p, hsa-miR-4272, hsa-miR-3124-3p, hsa-miR-142-5p, hsa-miR-526b-3p, hsa-miR-6809-5p, hsa-miR-4670-3p, hsa-miR-6847-3p, hsa-miR-3135b,
hsa-miR-548au-5p, hsa-miR-6783-5p, hsa-miR-185-5p, hsa-miR-5010-3p, hsa-miR-8083, hsa-miR-3190-5p, hsa-miR-8080, hsa-miR-4302, hsa-miR-7847-3p, hsa-miR-411-3p, hsa-miR-6130, hsa-miR-4784, hsa-miR-139-3p, hsa-miR-218-5p, hsa-miR-744-5p, hsa-miR-4802-3p, hsa-miR-548x-5p, hsa-miR-548ay-5p, hsa-miR-1228-3p, hsa-miR-4495, hsa-miR-4263, hsa-miR-559, hsa-miR-4524a-3p, hsa-miR-491-3p, hsa-miR-106a-5p,
hsa-miR-548i, hsa-miR-193a-3p, hsa-miR-2113, hsa-miR-16-2-3p, hsa-miR-5590-3p, hsa-miR-4491, hsa-miR-7-5p, hsa-miR-5000-3p, hsa-miR-548aw, hsa-miR-6770-5p, hsa-miR-4769-5p, hsa-miR-3941, hsa-miR-4510, hsa-miR-548ap-5p, hsa-miR-548av-5p, hsa-miR-3916, hsa-miR-4496, hsa-miR-1287-5p, hsa-miR-888-5p, hsa-miR-6868-3p, hsa-miR-506-5p, hsa-miR-552-3p, hsa-miR-362-3p, hsa-miR-17-5p, hsa-miR-873-5p,
hsa-miR-299-3p, hsa-miR-539-5p, hsa-miR-548ak, hsa-miR-6856-5p, hsa-miR-6888-5p, hsa-miR-4529-5p, hsa-miR-5680, hsa-miR-340-5p, hsa-miR-548a-5p, hsa-miR-4680-5p, hsa-miR-548aq-5p, hsa-miR-4644, hsa-miR-4697-3p, hsa-miR-501-3p, hsa-miR-380-3p, hsa-miR-3689a-5p, hsa-miR-4764-5p, hsa-miR-485-3p, hsa-miR-379-3p, hsa-miR-6792-5p, hsa-miR-1468-3p, hsa-miR-4433b-5p, hsa-miR-379-5p, hsa-miR-573, hsa-miR-6844,
hsa-miR-342-3p, hsa-miR-4432, hsa-miR-4646-3p, hsa-miR-369-3p, hsa-miR-374a-5p, hsa-miR-106b-5p, hsa-miR-548am-5p, hsa-miR-877-5p, hsa-miR-3689f, hsa-miR-4451, hsa-miR-3914, hsa-miR-26b-5p, hsa-miR-3919, hsa-miR-4648, hsa-miR-3689e, hsa-miR-3150b-3p, hsa-miR-302f, hsa-miR-152-3p, hsa-miR-4747-5p, hsa-miR-5192, hsa-miR-548o-5p, hsa-miR-6749-3p, hsa-miR-4469, hsa-miR-548p, hsa-miR-548an,
hsa-miR-1250-3p, hsa-miR-374b-5p, hsa-miR-548bb-5p, hsa-miR-4797-5p, hsa-miR-3120-3p, hsa-miR-6760-5p, hsa-miR-6778-5p, hsa-miR-20a-5p, hsa-miR-329-3p, hsa-miR-148a-3p, hsa-miR-6873-5p, hsa-miR-335-5p, hsa-miR-520h, hsa-miR-4796-3p, hsa-miR-216a-3p, hsa-miR-568, hsa-miR-5694, hsa-miR-20b-5p, hsa-miR-519d-3p, hsa-miR-4795-5p, hsa-miR-3187-3p, hsa-miR-124-3p, hsa-miR-3605-5p, hsa-miR-5692b, hsa-miR-6859-5p,
hsa-miR-548g-5p, hsa-miR-30a-5p, hsa-miR-96-3p, hsa-miR-4436a, hsa-miR-6516-3p, hsa-miR-3064-3p, hsa-miR-1237-3p, hsa-miR-4704-3p, hsa-miR-548ar-5p, hsa-miR-3622b-5p, hsa-miR-8485, hsa-miR-5692a, hsa-miR-8054, hsa-miR-4261, hsa-miR-5007-3p, hsa-miR-1233-5p, hsa-miR-603, hsa-miR-6758-5p, hsa-miR-1227-3p, hsa-miR-181c-3p, hsa-miR-653-3p, hsa-miR-4765, hsa-miR-4689, hsa-miR-512-3p, hsa-miR-5705,
hsa-miR-548as-5p, hsa-miR-548y, hsa-miR-133a-5p, hsa-miR-520g-3p, hsa-miR-186-5p, hsa-miR-4531, hsa-miR-6133, hsa-miR-6124, hsa-miR-5196-3p, hsa-miR-138-5p, hsa-miR-21-3p, hsa-miR-6079, hsa-miR-7849-3p, hsa-miR-6512-5p, hsa-miR-5692c, hsa-miR-3977, hsa-miR-3125
